Disease: X-linked Epilepsy 2 with or without Impaired Intellectual Development and Dysmorphic Features
Species: Rattus norvegicus
Database: Rat Genome Database disease ontology annotations
Description: A neurologic disorder characterized by the onset of seizures usually in the first years of life, although later onset may also occur. Caused by hemizygous or heterozygous mutation in the GABRA3 gene on chromosome Xq28.
Identifier: DOID:9005494
Synonyms: EPILX2; GABRA3-related condition
Parent terms: is a Epilepsy, X-linked, with or without impaired intellectual development and dysmorphic features
Evidence codes: ISO sequence orthology

Genes annotated directly (1):
- Gabra3 (gamma-aminobutyric acid type A receptor subunit alpha 3): ISO from OMIM; ISO from ClinVar PMID:25741868
